Organism: Canis lupus familiaris
Source: Gene Ontology annotations
Aspect: biological process
Evidence codes: IEA electronic annotation; ISS sequence or structural similarity

Genes annotated directly (1):
- ZP3 (zona pellucida glycoprotein 3): involved in, IEA; ISS

Genes annotated directly: involved in, IEA (4):
TNFRSF18, TNFSF18, MIA3, MADCAM1

Further genes annotated to more specific terms (74):
A0A8I3Q4R3, A0A8I3S9C7, ABL1, ADAM10, ADAM8, AIF1, AKIRIN1, ASCL2, C3AR1, C5AR1, CALR, CAMK1D, CCL19, CCL21, CCL3, CCR1, CCR2, CCR6, CCR7, CD99, CMKLR1, CREB3, CSF1, CX3CR1, CXCL10,
CXCL12, CXCL13, CXCL17, DAPK2, DEFB124, DOCK8, F2RL1, FADD, FPR2, FUT4, GAS6, HMGB1, IL12A, IL23A, JAM2, LGALS3, LGMN, LOC119868795, LYVE1, MCU, MMP14, MOSPD2, MSTN, OXSR1, P4HB,
PGF, PLVAP, PTK2B, PYCARD, RAC2, RARRES2, RHOA, S100A14, SERPINE1, SPI1, STK39, THBS4, THY1, TNFRSF14, TREM2, TRPV4, VEGFA, VEGFB, VEGFC, VEGFD, WNK1, WNT5A, XG, ZNF580

GO term: positive regulation of leukocyte migration
Any process that activates or increases the frequency, rate, or extent of leukocyte migration.
Identifier: GO:0002687
Synonyms: positive regulation of immune cell migration; positive regulation of leucocyte migration; up regulation of leukocyte migration; up-regulation of leukocyte migration; upregulation of leukocyte migration
Parent terms: is a positive regulation of immune system process; is a regulation of leukocyte migration; is a positive regulation of cell migration
Regulates: positively regulates leukocyte migration
Child terms with annotated genes: positive regulation of leukocyte chemotaxis (53); positive regulation of cellular extravasation (10); positive regulation of mononuclear cell migration (52); positive regulation of neutrophil migration (17); positive regulation of eosinophil migration (1)
